HULC complex (GO:0033503)
Mus musculus, miEAA, GO Annotations indirect mature

microRNAs (2):
mmu-miR-136-5p mmu-miR-15a-5p
